Relations of Homo sapiens PILRB in curated interaction databases, through Pathway Commons

PILRB interacts with ABHD16A (BIND/IntAct/HPRD) [PMID 14667819]; ASIC1 (BioGRID) [PMID 33961781]; ATP12A (BioGRID) [PMID 33961781]; ATP5F1A (BioGRID) [PMID 33961781]; ATP5F1B (BioGRID) [PMID 33961781]; ATP5F1C (BioGRID) [PMID 33961781]; ATP5MC1 (BioGRID) [PMID 33961781]; ATP5ME (BioGRID) [PMID 33961781]; ATP5MG (BioGRID) [PMID 33961781]; ATP5PB (BioGRID) [PMID 33961781]; ATP5PO (BioGRID) [PMID 33961781]; ATP6AP1 (BioGRID) [PMID 33961781]; ATP6AP2 (BioGRID) [PMID 33961781]; ATP6V0C (BioGRID) [PMID 33961781]; BRCA1 (BioGRID) [PMID 22990118]; CERS2 (BioGRID) [PMID 33961781]; DYM (BioGRID) [PMID 33961781]; EI24 (BioGRID) [PMID 33961781]; FAM241A (BioGRID) [PMID 33961781]; FAM241B (BioGRID) [PMID 33961781]; GALNT1 (BioGRID) [PMID 33961781]; HNRNPH1 (BioGRID) [PMID 26760575]; KDSR (BioGRID) [PMID 33961781]; LYN (HPRD) [PMID 10327049]; MT-ATP8 (BioGRID) [PMID 33961781].
PILRB interacts with NDUFAF1 (BioGRID) [PMID 33961781]; NME2 (BioGRID) [PMID 33961781]; PHKA1 (BioGRID) [PMID 33961781]; PILRA (IntAct/BioGRID) [PMID 26186194, 28514442]; POMGNT1 (BioGRID) [PMID 33961781]; PTPN11 (HPRD) [PMID 10327049, 11812650]; PTPN6 (HPRD) [PMID 9632768, 11812650]; REEP5 (BioGRID) [PMID 33961781]; REEP6 (BioGRID) [PMID 33961781]; RIGI (BioGRID) [PMID 32513696]; RTN4 (BioGRID) [PMID 33961781]; SAMSN1 (HPRD) [PMID 15381729]; SGCB (BioGRID) [PMID 33961781]; SLC19A2 (BioGRID) [PMID 33961781]; SLC35F2 (BioGRID) [PMID 33961781]; TAPBP (BioGRID) [PMID 33961781]; TMEM70 (BioGRID) [PMID 33961781]; TSPAN15 (BioGRID) [PMID 33961781]; TTYH2 (BioGRID) [PMID 33961781]; TTYH3 (BioGRID) [PMID 33961781]; VMA21 (BioGRID) [PMID 33961781]; YIF1B (BioGRID) [PMID 33961781].